# ZNF70 (zinc finger protein 70)

Organism: Homo sapiens
Source: ChEA3 tissue library, brain
Content: genes co-expressed with the factor in samples of this tissue

Co-expressed genes (300):
RP11-222O23.1, RP11-321E2.12, RP11-248E9.1, RP11-244C20.2, RP11-56L13.4, PRAMEF30P, RP11-325M4.2, RP11-507F16.1, RP5-994D16.11, OR4K13, RBMY2GP, AC010468.3, CHCHD2P4, PPP1R26P5, RP11-1072C15.7, OR7A18P, RP11-435I3.1, RP11-80N2.2, KRTAP25-1, OR7G2, USP9YP32, USP9YP7, RP11-191A15.1, DUX4L21, CDY19P,
MS4A13, OR5AP1P, OR9Q2, AC010086.1, KIR2DS5, RP11-567B20.1, SLC2AXP1, RP5-905H7.4, RP11-15D14.2, GSTA12P, RP11-15J23.1, DEFB106A, OR8U3, YPEL5P1, SEPTIN14P1, IGLV7-35, KRTAP9-7, RP11-373D7.1, REXO1L6P, GS1-466O4.5, AC004062.2, SLC20A1P3, RNF138P2, POM121L12, RP5-837O21.8,
AC092601.1, XGY1, OR8L1P, IGHVIII-44, USP9YP12, RP11-485B17.5, RPS27AP14, RP11-432M8.7, RP11-697E23.1, RP11-496I2.7, CTD-2267G17.2, OR4A19P, RP11-609L23.3, RP11-143N13.4, IGHVIII-5-2, DEFB105B, OR5H1, IGHVII-74-1, RP11-864G5.8, OR6K4P, RP1-197J16.1, OR5L1, CYP2A7P1, OR4R2P, GEMIN2P1,
IGHVII-53-1, AC013269.5, RP11-468N14.4, OR4A43P, PIGQP1, PUDPP3, GRAMD4P1, OR1M4P, DEFB128, CLUHP11, RP4-552O12.1, RP5-1051D14.2, AC012075.1, CTD-2526L21.2, IGHVII-22-1, CNOT4P1, IGHVIII-76-1, RP11-665E10.3, RP1-43O17.2, DEFB127, IGLVVI-25-1, RP4-775C13.3, REXO1L4P, AC010141.6, OR51H2P,
KSR1P1, TSPY12P, ZNF736P2Y, TRIM60P3Y, RP11-583F24.3, DEFT1P, AL591704.9, AP000403.3, RP11-813B8.2, RP1-93L7.4, CH17-223I5.10, TRBV16, USP9YP33, CDY11P, RPL12P46, ELOCP24, RP11-341G2.3, SSX11P, IGLVIV-66-1, RBMY2CP, RBMY2DP, TSPY25P, RP11-715F10.6, RP11-37O16.8, OR4K17,
RBMY2AP, RP3-358H7.1, OR5BN1P, IGHVII-49-1, RP11-73B8.3, RP11-419N10.6, OR7G15P, KRTAP9-10P, OR2AS2P, RP11-696N14.3, RP11-32B5.4, RP11-767C6.1, RP11-118E9.1, OR6N2, ART2BP, RP11-428F18.2, RP11-665E10.1, RP11-134N8.2, H2ACP1, CTC-360J11.6, RP11-88L20.1, AC006070.12, MTND1P7, RP11-424E7.5, TRAJ56,
RP11-5P18.11, CHEK2P3, RP11-752P2.1, CH17-60O17.4, RP11-338N12.1, CTD-2054H24.1, RP1-249C1.1, AC151960.1, RP11-566H16.1, GS1-466O4.2, RP11-776A13.2, AC007967.2, MTCYBP8, LL22NC03-102D1.16, RP11-467N20.6, RP11-160K17.1, RP11-373F14.2, RP11-536C10.2, RP11-100N3.2, RP5-1125M8.3, UBE2V1P7, TRBJ1-4, RP11-323K10.1, RAB9AP5, TSPY23P,
RP11-73B2.3, RP11-347H15.6, AC006335.10, FAM166AP2, IGKV1D-32, IGHVIII-67-3, SPRR2C, AC007274.5, CYCTP, RP1-169P22.2, RP11-960H2.1, RP11-646E18.3, OFD1P9Y, IGKV1-32, AC010086.5, RP11-167H9.1, RCC2P2, RP11-1O2.2, AC003958.6, IGHVII-62-1, RP11-31A23.1, CHCHD2P1, IGHD3OR15-3A, IGHD3OR15-3B, IGHVII-26-2,
IGHV3-54, CRIPTOP1, RP11-314A15.3, CTA-125H2.3, TSPY22P, IGHVII-65-1, MTND6P1, IGHVII-15-1, IGHV3-50, MTND1P31, IGKV7-3, PPBPP1, AC006445.1, CST2P1, OR5W2, RP1-20N18.4, IGLC4, IGLV3-26, REXO1L5P, MTCYBP6, RP11-27G13.5, RP11-524L6.3, RP11-575N15.1, DAZ3, RP11-501H19.2,
ZYXP1, IGKV1-35, RP11-340I6.11, IGKV1OR2-3, RP13-77O11.8, SSX15P, RP11-80F22.16, RP13-146A14.1, RP11-539D10.1, RP11-163I18.2, RP5-1021I20.7, RP11-56L13.6, IGKV3D-34, IGKV2-14, CTD-3051L14.14, SLC20A1P2, B4GALNT2P1, XXBAC-BPG299F13.15, RP11-380N8.6, TRAJ9, RP11-432M8.4, RP11-183E24.1, RP11-289E15.1, RAB9AP4, ELOCP10,
ELOCP34, RP11-561G1.3, TRBV17, RP11-1396O13.14, MTCO2P32, RP11-417P24.1, RP11-413N13.1, RP6-166C19.22, IGHV3OR16-15, IGLVVI-22-1, HPRT1P3, AC005626.3, CFTRP2, IGLJ6, MTND3P24, AC010655.1, RP11-303G3.10, RPL37P21, AC078974.2, IGKV2-18, RP11-313I2.6, RP11-388E23.4, CHEK2P5, IGKV1OR2-11, IGKV1OR2-9,
RP11-94P11.3, RPL7AP13, CTD-3073N11.7, RP11-421N10.1, RP11-429G17.2, RP11-736K12.1, AC006133.7, UBE2V1P12, RPS28P8, IGKV3-31, RP11-483E23.5, RP5-1004I9.2, RPL35AP12, IGHVII-43-1D, RAB9AP1, RAB9AP3, IGHV1-17, DEFB108A, RAET1M, BNIP3P2, PHKG1P4, RP11-548K12.11, TUBBP11, OR10C1, CDY2B
